microRNA set: USP25
Species: Homo sapiens
Database: miEAA, miRTarBase mature

microRNAs (24):
hsa-miR-101-3p hsa-miR-128-3p hsa-miR-144-3p hsa-miR-16-1-3p hsa-miR-190a-3p hsa-miR-200c-3p hsa-miR-216a-3p hsa-miR-223-5p hsa-miR-27a-3p hsa-miR-27b-3p hsa-miR-297 hsa-miR-3123 hsa-miR-3681-3p hsa-miR-3925-5p hsa-miR-410-3p hsa-miR-411-5p hsa-miR-454-5p hsa-miR-4666a-5p hsa-miR-5011-5p hsa-miR-511-3p hsa-miR-513a-5p hsa-miR-567 hsa-miR-6832-5p hsa-miR-6867-5p
